Gene set: EN
Species: Homo sapiens
Database: Enrichr library DepMap WG CRISPR Screens Broad CellLines 2019
Set type: genes whose CRISPR knockout reduces the fitness of a cancer cell line
Resource: https://depmap.org/

Genes (387):
ARHGAP11B COA6 COX6A1 MBD3L2 NEUROG3 TMED10 CA6 SLC35B2 COL9A1 PYURF ACTG1 UXS1 C2orf68 HES3 C11orf68 UQCC2 RRAD WDR83 POC1A RAC3 OR7G1 FREY1 NBPF15 TIMMDC1 CD5
RAB23 CPAP TUBA3D DERL2 ZNF324 ACD HCRTR1 CMIP RFK DDA1 CLK2 ASPM ZC3H4 RPIA TRIM37 ZNF506 GTF2F1 TIPRL ATP1B3 TCHH SCNM1 HNRNPCL1 TCFL5 ARHGAP11A OR3A3
ZC3H11A PSMD9 DDX19B ANKRD11 H4C3 PIGH H2BC18 EAF1 SLC9A3 RPS10 MED27 NPIPB6 PXN C12orf56 MRPL46 ANP32E CHTF18 POTEH SRD5A3 PFKFB4 PAQR3 INS TPK1 GIGYF1 ELOA
FZR1 LGALS3BP MACF1 FLCN PDCL C16orf86 HCN2 TRIM49C ATP5PF NFATC2IP CHST8 LIG1 PFAS ITGB5 LRP4 ZNF469 PODXL MRPS30 NUP50 DNAJA1 KEAP1 DDX28 LPCAT3 CARM1 DNAH10
BRD1 F2 ERP44 EHMT2 C6orf15 ISYNA1 FBXO28 CDCA3 DLST TUBA4A KRAS NPAS4 RASGRP1 GET4 NDUFB9 CBLN1 TNFRSF8 PCNX3 SMARCA5 RNF115 STX10 SYT15 INTS12 ZAR1 CARS2
PDS5A MDP1 RPL22L1 OR4N2 CCNE1 AMY2A GOLGA6L6 OR2A1 NXT1 WDR48 OR7G2 BRD8 TADA1 LINC02875 NAGLU WHAMM ITPKC SECISBP2L PALM GON4L AMD1 POM121C RHOBTB3 GLRX3 SUB1
FAM86C1P EGR2 CD1D PTOV1 SLC4A1AP MRPS28 SLC35D1 OPN4 MRPL22 KRTDAP SP2 RPUSD3 ZSWIM7 MAPRE1 ARF1 DIDO1 TPM3 SRRD LIN7C MAF LIAS MARCKS H2AC18 HOXD11 DTHD1
ZBTB7A MRPL58 MRPL1 PRP4K PRR12 CSDE1 FAM120A2P CTU1 LUC7L2 ASF1B ZNF208 HK2 DPPA3 ATMIN PIAS3 CEP68 ZNF555 FIBP CCL26 ZNF622 ABHD17A PCDH20 TRIT1 KLF16 ARID2
NDUFC1 CAND1 TRMT10C CEP152 SLC33A1 ACACA MRPL48 ELOF1 TSSK3 SLC68A1 NSD1 TVP23C MZF1 BOLA2 TESMIN IPPK HSD11B1L ABCG1 MTERF4 SEMA3F MVB12B TBC1D28 KIF20A CENPF GTF2I
ROCK2 EML2-AS1 ZNF133 OVOL2 CCP110 MED25 CHTOP PCDHA4 SMG8 UBE2S BTAF1 GPX8 EED LACTB EDEM2 VSIG10L EPC2 PHC1 FAM219A SCARF2 TM7SF2 ZNF174 OSBP AGO2 PBRM1
CAPS SET FLOT1 BRMS1 CMKLR1 USP1 EXOC3L1 ZNF273 MDC1 KLK10 KRTAP5-9 C19orf67 MAEA CEACAM6 NARS2 MOK SCTR A3GALT2 NDUFC2 MRM2 TPBGL PCDHGC3 TRIM48 RNF181 OR2A4
MTRF1L XYLT2 PYDC1 RBX1 MAP2K3 DPY30 FDX2 TLCD3B KNTC1 ZNF792 CHST4 OGFR ZNF658 DNAJB1 CYP26A1 APLP1 GPR61 SYVN1 KCTD10 ZFR GABPB2 GATC CAMLG PMM2 XPO4
EHD3 ZNF728 SLC39A10 H2BC21 CRAMP1 FFAR2 ZNF254 PPM1J SLC12A3 CNP RHOD CCDC51 MINDY2 TAMALIN CLPS AXDND1 FOXM1 B4GALT3 TRIP12 CDKL2 GTF3C3 SAP130 PAQR6 ABCB10 ARMC5
COA5 POLE3 GADD45GIP1 OR2A25 MRPS2 PRKCSH EPHA1 CFAP77 PLA2G4D TEF NDUFS8 CPAMD8 TMT1A XRCC1 NDUFB7 GPI ELAVL1 NDUFAF7 ST20 CPZ HSD11B2 ZBTB45 SHFL RABAC1 UQCR10
COG6 GOLGA6L10 TRMT1 TUBB4A DLD ABT1 PGBDF TENT4B COQ7 DARS2 AIF1L ZNF155 HROB GPRIN2 CATSPERD NSUN4 MT2A SNED1 BRD7 OGDH DSCC1 SLC35G6 RAB10 RAVER1 USP6
CTBP2 ATP5PO PCNT CD5L ATN1 ZNF85 CIT ZNHIT1 VCPIP1 NPM3 IGFBP7 KMT2B
